CDC14A (Homo sapiens): relations recorded in MSigDB transcription factor motif sets

CDC14A has its expression controlled by AR; ELF1; EN1; ESR1; ETV4; GTF2A1; GTF2A2; HNF1A; HOXA4; JUN; LEF1; MAX; MSX1; MYC; MYCN; REL; RELA; RFX1; SRF; TCF3; TFAP2A; TFAP2C; TFDP1; TLX2.